# Elephantiasis

Organism: Homo sapiens
Source: Harmonizome dataset DISEASES Text-mining Gene-Disease Association Evidence Scores 2025
Set type: disease
Association: gene-disease associations from automated text-mining of biomedical literature
Measurement: association by text-mining

Genes (71):
- IL4 (interleukin 4)
- NF1 (neurofibromin 1)
- IL10 (interleukin 10)
- IL5 (interleukin 5)
- NARS2 (asparaginyl-tRNA synthetase 2, mitochondrial)
- NARS1 (asparaginyl-tRNA synthetase 1)
- CD4 (CD4 molecule)
- IFNG (interferon gamma)
- CDRT4 (CMT1A duplicated region transcript 4)
- FLT4 (fms related receptor tyrosine kinase 4)
- VEGFC (vascular endothelial growth factor C)
- IL13 (interleukin 13)
- TGFB1 (transforming growth factor beta 1)
- TVP23C (trans-golgi network vesicle protein 23 homolog C)
- ERV3-1 (endogenous retrovirus group 3 member 1, envelope)
- ERVFRD-1 (endogenous retrovirus group FRD member 1, envelope)
- TVP23C-CDRT4 (TVP23C-CDRT4 readthrough)
- LYVE1 (lymphatic vessel endothelial hyaluronan receptor 1)
- HLA-DQA1 (major histocompatibility complex, class II, DQ alpha 1)
- ERVW-1 (endogenous retrovirus group W member 1, envelope)
- VEGFD (vascular endothelial growth factor D)
- TLR2 (toll like receptor 2)
- NFIC (nuclear factor I C)
- DDX23 (DEAD-box helicase 23)
- KCNMA1 (potassium calcium-activated channel subfamily M alpha 1)
- CHIT1 (chitinase 1)
- HLA-DQB1 (major histocompatibility complex, class II, DQ beta 1)
- TNF (tumor necrosis factor)
- HLA-DQA2 (major histocompatibility complex, class II, DQ alpha 2)
- SSPN (sarcospan)
- IL6 (interleukin 6)
- SOS1 (SOS Ras/Rac guanine nucleotide exchange factor 1)
- IL2 (interleukin 2)
- IL4R (interleukin 4 receptor)
- FOXC2 (forkhead box C2)
- IL1B (interleukin 1 beta)
- PDPN (podoplanin)
- SOX18 (SRY-box transcription factor 18)
- CD8A (CD8 subunit alpha)
- IL17A (interleukin 17A)
- POU3F1 (POU class 3 homeobox 1)
- CHIA (chitinase acidic)
- ALB (albumin)
- HLA-DRB1 (major histocompatibility complex, class II, DR beta 1)
- ITFG1 (integrin alpha FG-GAP repeat containing 1)
- EPX (eosinophil peroxidase)
- TLR4 (toll like receptor 4)
- FOXP3 (forkhead box P3)
- BAHD1 (bromo adjacent homology domain containing 1)
- IL9 (interleukin 9)
- PPP1R14C (protein phosphatase 1 regulatory inhibitor subunit 14C)
- PRR33 (proline rich 33)
- GJC2 (gap junction protein gamma 2)
- GPT2 (glutamic--pyruvic transaminase 2)
- FAM53B (family with sequence similarity 53 member B)
- CXCL8 (C-X-C motif chemokine ligand 8)
- GOT2 (glutamic-oxaloacetic transaminase 2)
- ARG1 (arginase 1)
- CCL11 (C-C motif chemokine ligand 11)
- TARS3 (threonyl-tRNA synthetase 3)
- EDNRB (endothelin receptor type B)
- TNFRSF18 (TNF receptor superfamily member 18)
- TLR6 (toll like receptor 6)
- IL33 (interleukin 33)
- CD86 (CD86 molecule)
- CST4 (cystatin S)
- AARS1 (alanyl-tRNA synthetase 1)
- TLR1 (toll like receptor 1)
- TXNRD3 (thioredoxin reductase 3)
- TARS2 (threonyl-tRNA synthetase 2, mitochondrial)
- EPDR1 (ependymin related 1)
